CDK12 (cyclin dependent kinase 12)
Homo sapiens, KEA3, Cheng.PPI library

Content: binding partners compiled by Cheng and colleagues

Interacting proteins (17):
SUMO2, KRTAP9-3, SUMO1, SRSF1, KRT85, MBP, ELAVL1, POLR2A, EWSR1, KRT31, SRRM2, RBM39, KRT32, SRSF2, MGMT, PIN1, PRPF40A
